C1orf216
Homo sapiens, miEAA, miRTarBase mature

microRNAs (20):
hsa-miR-3941, hsa-miR-381-3p, hsa-miR-4639-3p, hsa-miR-888-5p, hsa-miR-4789-3p, hsa-miR-8485, hsa-miR-362-3p, hsa-miR-329-3p, hsa-miR-300, hsa-miR-8064, hsa-miR-596, hsa-miR-371a-5p, hsa-miR-6750-3p, hsa-miR-603, hsa-miR-376a-3p, hsa-miR-26b-5p, hsa-miR-5580-3p, hsa-miR-3680-5p, hsa-miR-6794-3p, hsa-miR-376b-3p
